GO term: constitutive secretory pathway
Species: Sus scrofa
Database: Gene Ontology annotations
Description: A process of exocytosis found in all eukaryotic cells, in which transport vesicles destined for the plasma membrane leave the trans-Golgi network in a steady stream. Upon exocytosis, the membrane proteins and lipids in these vesicles provide new components for the plasma membrane, and the soluble proteins inside the vesicles are released into the extracellular space.
Identifier: GO:0045054
Synonyms: constitutive exocytosis
Parent terms: is a exocytosis
Aspect: biological process
Evidence codes: IBA biological aspect of ancestor; IEA electronic annotation

Genes annotated directly (4):
- TMEM167B (transmembrane protein 167B): involved in, IEA
- RAB11B (RAB11B, member RAS oncogene family): involved in, IBA
- TRAPPC11 (trafficking protein particle complex subunit 11): involved in, IEA
- TMEM167A (transmembrane protein 167A): involved in, IEA
